# protein import (GO:0017038)

Organism: Caenorhabditis elegans
Source: WormEnrichr library GO Biological Process GeneRIF
Set type: genes linked to the term through PubMed papers that mention both

Genes (23):
- sid-2 (Systemic RNA interference defective protein 2)
- pop-1 (Protein pop-1)
- unc-8 (Degenerin unc-8)
- sid-1 (Systemic RNA interference defective protein 1)
- sid-5 (Systemic RNA interference defective protein 5)
- sec-22 (Vesicle-trafficking protein SEC22b)
- mdf-1 (uncharacterized protein)
- stip-1 (Septin and tuftelin-interacting protein 1 homolog;Tuftelin interacting protein N-terminal domain-containing protein)
- npp-5 (Nuclear pore complex protein 5)
- hrde-1 (Argonaute protein hrde-1)
- npp-20 (Protein SEC13 homolog)
- fbf-1 (Fem-3 mRNA-binding factor 1)
- daf-28 (uncharacterized protein)
- hcp-4 (HoloCentric chromosome binding Protein)
- atfs-1 (Stress activated transcription factor atfs-1)
- ucp-4 (UnCoupling Protein (mitochondrial substrate carrier))
- daf-12 (Nuclear hormone receptor HR3;Nuclear hormone receptor family member daf-12)
- daf-16 (Forkhead box protein O)
- ooc-5 (Torsin-like protein)
- klp-11 (Kinesin-like protein)
- hrg-1 (Heme transporter hrg-1)
- osm-3 (Osmotic avoidance abnormal protein 3)
- sid-3 (Tyrosine-protein kinase sid-3)
